Organism: Rattus norvegicus
Source: Alliance of Genome Resources disease annotations
Evidence codes: IEA electronic annotation

Associated genes (1):
- Psat1 (phosphoserine aminotransferase 1): implicated via orthology, IEA based on PSAT1 (Hsa), SER1 (Sce)

Disease: PSAT deficiency
A serine deficiency that has material basis in deficiency of phosphoserine aminotransferase and is characterized by low concentartions of serine and flycine in plasma and cerebrospinal fluid.
Identifier: DOID:0050723
Synonyms: phosphoserine aminotransferase deficiency; PSATD
Parent terms: is a serine deficiency; is a microcephaly; is a visual epilepsy; is a Psychomotor Disorders
